# response to wounding

Organism: Bos taurus
Source: Gene Ontology annotations
Aspect: biological process
Evidence codes: IBA biological aspect of ancestor; IEA electronic annotation; ISS sequence or structural similarity

Any process that results in a change in state or activity of a cell or an organism (in terms of movement, secretion, enzyme production, gene expression, etc.) as a result of a stimulus indicating damage to the organism.

Genes annotated directly (9):
- ABHD2 (abhydrolase domain containing 2, acylglycerol lipase): involved in, ISS
- ECRG4 (ECRG4 augurin precursor): involved in, ISS (occurs in brain ependyma; occurs in choroid plexus) PMID:21349154
- F2R (coagulation factor II thrombin receptor): involved in, ISS; IEA
- INHBB (inhibin subunit beta B): involved in, IEA; ISS
- NRP1 (neuropilin 1): involved in, IBA
- PDGFA (platelet derived growth factor subunit A): involved in, ISS
- TGFB1 (transforming growth factor beta 1): involved in, IEA; ISS
- TGFB2 (transforming growth factor beta 2): involved in, ISS
- ZFP36 (ZFP36 ring finger protein): involved in, IEA; ISS

Genes annotated directly: involved in, IEA (10):
- A0AAA9SKG6
- EDNRA (endothelin receptor type A)
- IL17A (interleukin 17A)
- KLK8 (kallikrein related peptidase 8)
- NPPC (natriuretic peptide C)
- ODAM (odontogenic, ameloblast associated)
- RIPOR1 (RHO family interacting cell polarization regulator 1)
- TNC (tenascin C)
- WNT1 (Wnt family member 1)
- ZFP36L2 (ZFP36 ring finger protein like 2)

Further genes annotated to more specific terms (139):
- A0A3Q1MWG2
- ACVRL1 (activin A receptor like type 1)
- ADAM17 (ADAM metallopeptidase domain 17)
- ADIPOR2 (adiponectin receptor 2)
- ADRA2A (adrenoceptor alpha 2A)
- ADRA2B (adrenoceptor alpha 2B)
- ADRA2C (adrenoceptor alpha 2C)
- ALOX15 (arachidonate 15-lipoxygenase)
- ANGPT1 (angiopoietin 1)
- ANGPT2 (angiopoietin 2)
- ANGPT4 (angiopoietin 4)
- ANGPTL1 (angiopoietin like 1)
- ANGPTL2 (angiopoietin like 2)
- ANGPTL3 (angiopoietin like 3)
- ANGPTL4 (angiopoietin like 4)
- ANGPTL6 (angiopoietin like 6)
- ANGPTL7 (angiopoietin like 7)
- ANO5 (anoctamin 5)
- APOD (apolipoprotein D)
- APOH (apolipoprotein H)
- ARHGAP35 (Rho GTPase activating protein 35)
- ARHGEF19 (Rho guanine nucleotide exchange factor 19)
- ARL8B (ADP ribosylation factor like GTPase 8B)
- BLOC1S3 (biogenesis of lysosomal organelles complex 1 subunit 3)
- CD34 (CD34 molecule)
- CD40LG (CD40 ligand)
- CD44 (CD44 molecule)
- CDKN1A (cyclin dependent kinase inhibitor 1A)
- CHMP1B (charged multivesicular body protein 1B)
- CHMP3 (charged multivesicular body protein 3)
- CHMP4A (charged multivesicular body protein 4A)
- CHMP4C (charged multivesicular body protein 4C)
- CHMP5 (charged multivesicular body protein 5)
- CHMP6 (charged multivesicular body protein 6)
- CLDN1 (claudin 1)
- COL5A1 (collagen type V alpha 1 chain)
- CORO1B (coronin 1B)
- DCBLD2 (discoidin, CUB and LCCL domain containing 2)
- DDR1 (discoidin domain receptor tyrosine kinase 1)
- DSP (desmoplakin)
- DYSF (dysferlin)
- E1B863
- ENTPD1 (ectonucleoside triphosphate diphosphohydrolase 1)
- EPB41L4B (erythrocyte membrane protein band 4.1 like 4B)
- EPPK1 (epiplakin 1)
- ERBB2 (erb-b2 receptor tyrosine kinase 2)
- EVPL (envoplakin)
- F10 (coagulation factor X)
- F11 (coagulation factor XI)
- F12 (coagulation factor XII)
- F13A1 (coagulation factor XIII A chain)
- F2 (coagulation factor II, thrombin)
- F2RL1 (F2R like trypsin receptor 1)
- F2RL2 (coagulation factor II thrombin receptor like 2)
- F2RL3 (F2R like thrombin or trypsin receptor 3)
- F3 (coagulation factor III, tissue factor)
- F5 (coagulation factor V)
- F7 (coagulation factor VII)
- F8 (coagulation factor VIII)
- F9 (coagulation factor IX)
- FBLN1 (fibulin 1)
- FER1L5 (fer-1 like family member 5)
- FERMT3 (FERM domain containing kindlin 3)
- FGA (fibrinogen alpha chain)
- FGB (fibrinogen beta chain)
- FGF1 (fibroblast growth factor 1)
- FGF10 (fibroblast growth factor 10)
- FGF2 (fibroblast growth factor 2)
- FGG (fibrinogen gamma chain)
- FGL1 (fibrinogen like 1)
- FN1 (fibronectin 1)
- FZD7 (frizzled class receptor 7)
- GATA1 (GATA binding protein 1)
- GATA2 (GATA binding protein 2)
- GATA4 (GATA binding protein 4)
- GP1BA (glycoprotein Ib platelet subunit alpha)
- GP5 (glycoprotein V platelet)
- GP9 (glycoprotein IX platelet)
- HBEGF (heparin binding EGF like growth factor)
- HGFAC (HGF activator)
- HIF1A (hypoxia inducible factor 1 subunit alpha)
- HMOX1 (heme oxygenase 1)
- HPSE (heparanase)
- HRG (histidine rich glycoprotein)
- IGF1 (insulin like growth factor 1)
- IL6 (interleukin 6)
- ITGA5 (integrin subunit alpha 5)
- ITGB3 (integrin subunit beta 3)
- ITPR3 (inositol 1,4,5-trisphosphate receptor type 3)
- KDR (kinase insert domain receptor)
- LRG1 (leucine rich alpha-2-glycoprotein 1)
- MCAM (melanoma cell adhesion molecule)
- MIA3 (MIA SH3 domain ER export factor 3)
- MMP12 (matrix metallopeptidase 12)
- MORN4 (MORN repeat containing 4)
- MYH9 (myosin heavy chain 9)
- MYOF (myoferlin)
- NEFL (neurofilament light chain)
- NFKBIZ (NFKB inhibitor zeta)
- NOG (noggin)
- NOTCH2 (notch receptor 2)
- P2RY1 (purinergic receptor P2Y1)
- P2RY12 (purinergic receptor P2Y12)
- PAK1 (p21 (RAC1) activated kinase 1)
- PF4 (platelet factor 4)
- PLCG2 (phospholipase C gamma 2)
- PLEK (pleckstrin)
- PLET1 (placenta expressed transcript 1)
- PPIA (peptidylprolyl isomerase A)
- PPL (periplakin)
- PRCP (prolylcarboxypeptidase)
- PROC (protein C, inactivator of coagulation factors Va and VIIIa)
- PROZ (protein Z, vitamin K dependent plasma glycoprotein)
- RHOA (ras homolog family member A)
- RHOC (ras homolog family member C)
- SARM1 (sterile alpha and TIR motif containing 1)
- SERPINA10 (serpin family A member 10)
- SERPIND1 (serpin family D member 1)
- SLC6A4 (solute carrier family 6 member 4)
- SMPD1 (sphingomyelin phosphodiesterase 1)
- SOD1 (superoxide dismutase 1)
- SRF (serum response factor)
- STXBP3 (syntaxin binding protein 3)
- SYT7 (synaptotagmin 7)
- TFPI2 (tissue factor pathway inhibitor 2)
- THBS1 (thrombospondin 1)
- TLR3 (toll like receptor 3)
- TOR1A (torsin family 1 member A)
- TREM2 (triggering receptor expressed on myeloid cells 2)
- TREML1 (triggering receptor expressed on myeloid cells like 1)
- TRIM72 (tripartite motif containing 72)
- TSKU (tsukushi, small leucine rich proteoglycan)
- TUBB1 (tubulin beta 1 class VI)
- TYRO3 (TYRO3 protein tyrosine kinase)
- UBASH3B (ubiquitin associated and SH3 domain containing B)
- VKORC1 (vitamin K epoxide reductase complex subunit 1)
- VWF (von Willebrand factor)
- WNT5A (Wnt family member 5A)
- YAP1 (Yes1 associated transcriptional regulator)

Identifier: GO:0009611
Synonyms: physiological response to wounding
Parent terms: is a response to stress
Child terms with annotated genes: wound healing (130); response to axon injury (9); inflammatory response to wounding (6)
